Organism: Homo sapiens
Source: ChEA3 tissue library, liver
Content: genes co-expressed with the factor in samples of this tissue

Co-expressed genes (300):
SP5, EPOP, BPIFB6, IGLVIVOR22-1, AC018463.5, ATIC, COL9A3, GPHA2, RP11-241F15.7, DHRS2, TAS1R1, AIFM3, PRPF6, RP11-146E13.5, PYCR1, PHYHIPL, AP000351.13, EEF1E1P1, KB-1125A3.14, ASPSCR1, RPS7, KLHL14, SNRPB, LGR5, NALF2,
EIPR1, FERMT1, PIGU, OLA1, SPHK1, DQX1, RP11-583F2.6, CRLF1, NAGPA, KRTAP3-1, RP11-241F15.9, TLX2, NUDC, NPM3, TMEM59L, RP11-1281K21.1, SNX5, SOX12, C20orf204, SMPD4, SMYD5, RCOR2, RPS27A, RALY, PSMB5,
CCT3, NT5C3B, CACNA2D4, ISM2, MRGBP, RP13-685P2.7, TOMM34, IPO4, CYP2W1, KRT37, VAX2, OTX1, HOXD1, NOTUM, RP11-496I2.5, GNG4, DDX27, GPR119, SSB, RPL27, THAP4, CDK5RAP1, RPS15A, SRY, NME1,
RSL24D1P6, WDR46, SOX9, FAM181A, CPNE1, LCE2C, RSL1D1, ITPA, AC010468.1, RPL23, ACTR5, TEDC2, RP4-595K12.2, ZNRF3, PRMT1, FDXR, MRGPRX4, ZSWIM5, NR5A1, ISL2, LYRM4, NGDN, AATF, ADISSP, IL17B,
SLC22A31, DKK1, AC090774.2, CCDC137, TEAD4, CCDC86, SNX18P3, FGFBP3, GALR2, EEF1B2, PRMT5, CCT4, BMP4, TIMCC, CYP4F33P, CCT7, RPL19, CLIC4P2, ARFGAP1, RMI2, PELP1, SSC4D, TGIF2, RAD1P1, EIF2B4,
ZBTB12, RPS12, TRMT6, NOB1, DCTPP1, ANO7, GPR3, COASY, PLCG1, DGKK, FOXQ1, KREMEN2, PLK1, NLE1, NELFCD, DNAJC7, NUCLEOLIN, IGDCC3, GMPR2, SAC3D1, NEDD8, RPL37A, COL9A2, NPM2, HOXA3,
FBL, EML4, TMEM221, OXA1L, MNX1, IFT52, PPM1G, CTRL, UTP18, POLR3E, MGME1, KLHL23, RPS3AP24, AL022345.7, SNX18P12, RP5-1056L3.3, RPS10, TTLL4, PPIL1, CSNK2B, MACROH2A2, RP11-746P2.3, NT5DC2, HS6ST1, NOL7,
SMARCD2, COPS7B, RPL12P25, HSP90AB1, SNRPA, MYBBP1A, TSN, ACD, CENPV, STK32C, MRTO4, TFB1M, POU2AF3, EHMT2, FAM43B, FOXK2, SNRPD1, ALYREF, SRM, BEST4, PSMA6, MAGEF1, CHRND, CTD-2325A15.3, CEP131,
AC005251.3, DLX6, GEMIN2, POU4F1, SNRPB2, BYSL, S100A1, RP11-328P23.3, STK25, MCM3, RP11-530A18.1, SNRPC, ACP1, POLR1D, CNP, FREM1, RPL27AP, PPM1H, SCAMP5, APEX1, WDCP, QTGAL, MRPL30, PFDN4, RP11-179H18.5,
SPMIP9, MYBPHL, NRBP1, MPHOSPH10, C1QBP, CDT1, RHBG, PCNA, RPL4P5, SMARCB1, QARS, AURKA, TEX19, MAP7D2, FGF17, ADRA2C, OTOS, GDPD5, RPL27A, RP11-168A11.4, LGALS7B, GIP, TSPY5P, NSMF, EMC8,
SLC4A11, SSR2, COX7BP1, CDC25C, SEMA3B, AIFM2, SLC30A3, KARS1, VWA5B2, SSUH2, CYB5B, TTC27, MRPL52, TXNL4A, PHB1, RP11-744K17.3, SMARCD1, ALG1, UCKL1, TOMM6, SAPCD1, EIF6, RP11-895M11.2, BRD7, MRPL45,
PSMC5, THOC6, EIF4EBP2P1, HSDL1, B4GAT1, RPS21, MEX3A, ZCCHC3, KB-1125A3.13, RP11-757O6.6, DUX4L32, TBCB, SLC39A4, NME2, ZNF668, PES1, LACTBL1, RP3-417G15.1, OR2F1, RP11-599J14.2, TRIM47, GMNN, DDX54, NPAS1, DTYMK

Transcription factor: ETV4 (ETS variant transcription factor 4)
